Set: HP_DECREASED_CIRCULATING_IGE_CONCENTRATION
Species: Homo sapiens
Database: MSigDB 2026.2.Hs, Human Phenotype Ontology
Description: Decreased circulating IgE concentration. An abnormally decreased level of immunoglobulin E (IgE) in blood. [https://orcid.org/0000-0002-0736-9199]
Exact source: HP:0005479

Members (11):
IL2RG, WAS, TCF3, CD40, LCK, NBN, IRF4, CD40LG, TOM1, BACH2, BTK
